# NHLH1 (nescient helix-loop-helix 1)

Organism: Homo sapiens
Source: ChEA3 tissue library, circulatory
Content: genes co-expressed with the factor in samples of this tissue

Co-expressed genes (300):
ACR, MC5R, TEKT1, OR7E115P, SLC8A2, CMPK2, SMTNL1, CDC42EP1, RSAD2, SNAPC1, FBXO39, FAM194C, USP36, SRMS, SQSTM1, IFIT3, ATP2B3, MX1, SMIM23, USP18, MIA-RAB4B, OASL, HELZ2, IFIT1, ETV7,
ISG15, VWA3A, HERC6, CEACAM20, OR2K2, SP110, RIGI, ERN1, IFIT5, TECTA, TRIM14, IFIH1, DASS-161H22.6, IFI6, FUT7, RRH, DCLRE1CP1, UNC5CL, NLRP9, MAJIN, SHFL, STX1A, EPSTI1, TRPM1, OAS3,
NLGN3, IRF7, RP4-641G12.3, OAS2, SLC25A28, EPHA8, HSD17B3, MX2, SLC5A11, RPS20P23, GJB5, RP1-102E24.6, HERC5, HSD3B2, OAS1, NXF5, GJB4, AOC2, PML, PNPT1, DHX58, RTP4, GDF15, BNIP5, HPX,
SP6, IFIT2, DDX60L, RP11-113K21.3, NEURL3, PYY2, BCAN, REM2, IFNA20P, FBRS, ZNF385A, IFITM1, OR10J3, LY6G6C, RP11-476C8.2, GNAT1, NPBWR1, PARP10, SLC15A3, SLC6A13, ABCB11, SHISA5, DTX3L, CLDN6, LLNLR-304A6.2,
AMH, ZNFX1, EPHA2, LRIT3, ZRSR2P1, RIPOR1, TDRD7, RP5-1055C14.6, CLASRP, N4BP1, RP11-1277A3.2, NCOR2, GABRR2, CYP1A1, GMEB2, SAMD9, ZNF296, ANO7L1, OLFM5P, CMTR1, SH2D4B, ARL14, RP11-1319K7.1, RP11-195E2.2, GAL3ST1,
UNC93B1, TRIM25, GH1, FOSL1, AP3D1, CD274, HSF5, PYY, TICAM1, PRSS3P4, CTRB1, PATL1, BRPF3, OLIG2, CORO7-PAM16, RP11-55J15.2, DDX60, CYP21A1P, MATN1, RP11-694I15.7, CTRB2, ZC3H3, UBQLNL, IL4I1, KLRG2,
PARP9, PRDM10, MYD88, ZNF319, RP11-108F13.2, ATP6V1G2-DDX39B, AKAP17A, TWNK, SLC12A7, PPAN-P2RY11, ATE1OSP, OVGP1, PLAC8L1, SYCE2, SLC35G2, LY6E, HGFAC, KCMF1, ATF4, ZYX, CCNB3, TEKT5, RNF114, GRIK4, SAP130,
GNG3, SUPT6H, SURF6, GPN2, SRP68, AC068134.10, PPP1R18, OGFR, OR52K3P, RELA, C16orf96, SUPT5H, FNDC8, ATXN1L, ADAR, RP11-195E2.1, RP11-2C24.5, PPP1R15A, SLC10A5, KIFC3, ZNF316, VPS37C, BHLHA15, PRSS51, TAP2,
TSSK5P, DHX37, OOSP1, RASSF1, BATF2, GTPBP1, DDX31, LRRC59, PLSCR1, PARP12, AC017079.3, TMIE, STRN4, NOP14, HLA-DOB, PTBP1, LRSAM1, RP11-6L6.2, PPRC1, SERINC4, GAK, GPR142, OSGIN1, RRN3, SPMIP4,
TRIM26, FBXO6, ALG2, TLR9, SP140L, CPLX3, ARTN, ZNF425, IFI16, NR1D1, IFITM3, GPATCH1, CRTC2, OR7E26P, CNKSR1, DRICH1, MIPEPP3, RP11-466G12.3, PISD, CEP104, CSRNP1, MPL, BNIP3P11, KCTD13, GET4,
PALM2AKAP2, ZNF777, AJUBA, BRAP, ZNF697, ZCCHC2, AFF3, RAPGEFL1, SPATS2L, TIGD4, TADA2B, GAL3ST2, EN2, EGFL7, RFPL3S, FOXA3, ENDOU, GRINA, TAP1, RBCK1, SF1, CEP170B, RP4-713B5.2, PLD6, FAM86B2,
CTC-487M23.8, CAPN15, CITED2, KCTD5, IL15RA, PLCH2, ACTRT1, RP11-17M15.2, ELL, PTPN23, YRDC, SERPINE1, ADPRS, AC005077.14, EIF4G1, DDN, OSBP, FCF1P2, LMAN1L, GARIN1A, FARSA, CDV3, FAM86B1, ZC3H18, TXNDC11
